GO term: 15-hydroxyprostaglandin dehydrogenase (NAD+) activity
Species: Canis lupus familiaris
Database: Gene Ontology annotations
Description: Catalysis of the reaction: (5Z,13E)-(15S)-11-alpha,15-dihydroxy-9-oxoprost-13-enoate + NAD+ = (5Z,13E)-11-alpha-hydroxy-9,15-dioxoprost-13-enoate + NADH + H+.
Identifier: GO:0016404
Parent terms: is a oxidoreductase activity, acting on the CH-OH group of donors, NAD or NADP as acceptor
Aspect: molecular function
Evidence codes: IEA electronic annotation

Genes annotated directly (1):
- HPGD (15-hydroxyprostaglandin dehydrogenase): enables, IEA
